# autosomal recessive spinocerebellar ataxia 13

Organism: Mus musculus
Source: Rat Genome Database disease ontology annotations
Evidence codes: IAGP association of genotype and phenotype; ISO sequence orthology

An autosomal recessive cerebellar ataxia that is characterized by delayed psychomotor development beginning in infancy and that has material basis in homozygous mutation in the GRM1 gene on chromosome 6q24.

Genes annotated directly (1):
- Grm1 (glutamate receptor, metabotropic 1): IAGP from MouseDO; ISO from OMIM; ISO from ClinVar PMID:19146831

Identifier: DOID:0080062
Synonyms: SCAR13
Parent terms: is a autosomal recessive cerebellar ataxia
